Organism: Homo sapiens
Source: Enrichr library Virus-Host PPI P-HIPSTer 2020
Set type: human proteins that interact, or are predicted to interact, with a virus or viral protein
Resource: http://phipster.org/

Genes (93):
- ATRN (attractin)
- BAG3 (BAG cochaperone 3)
- CCIN (calicin)
- CD8A (CD8 subunit alpha)
- DIAPH1 (diaphanous related formin 1)
- DTX3 (deltex E3 ubiquitin ligase 3)
- EGFR (epidermal growth factor receptor)
- ENC1 (ectodermal-neural cortex 1)
- ENO1 (enolase 1)
- EP300 (EP300 lysine acetyltransferase)
- EVL (Enah/Vasp-like)
- EZR (ezrin)
- FASLG (Fas ligand)
- FMNL1 (formin like 1)
- FN1 (fibronectin 1)
- GAN (gigaxonin)
- GRB2 (growth factor receptor bound protein 2)
- HCFC1 (host cell factor C1)
- HCFC2 (host cell factor C2)
- HSPA5 (heat shock protein family A (Hsp70) member 5)
- ITGA4 (integrin subunit alpha 4)
- IVNS1ABP (influenza virus NS1A binding protein)
- KBTBD11 (kelch repeat and BTB domain containing 11)
- KBTBD12 (kelch repeat and BTB domain containing 12)
- KBTBD13 (kelch repeat and BTB domain containing 13)
- KBTBD2 (kelch repeat and BTB domain containing 2)
- KBTBD3 (kelch repeat and BTB domain containing 3)
- KBTBD6 (kelch repeat and BTB domain containing 6)
- KBTBD7 (kelch repeat and BTB domain containing 7)
- KBTBD8 (kelch repeat and BTB domain containing 8)
- KEAP1 (kelch like ECH associated protein 1)
- KLHDC1 (kelch domain containing 1)
- KLHDC10 (kelch domain containing 10)
- KLHDC3 (kelch domain containing 3)
- KLHDC8A (kelch domain containing 8A)
- KLHDC8B (kelch domain containing 8B)
- KLHL1 (kelch like family member 1)
- KLHL10 (kelch like family member 10)
- KLHL11 (kelch like family member 11)
- KLHL12 (kelch like family member 12)
- KLHL13 (kelch like family member 13)
- KLHL14 (kelch like family member 14)
- KLHL15 (kelch like family member 15)
- KLHL17 (kelch like family member 17)
- KLHL18 (kelch like family member 18)
- KLHL2 (kelch like family member 2)
- KLHL20 (kelch like family member 20)
- KLHL21 (kelch like family member 21)
- KLHL22 (kelch like family member 22)
- KLHL24 (kelch like family member 24)
- KLHL25 (kelch like family member 25)
- KLHL26 (kelch like family member 26)
- KLHL27 (kelch like family member 27)
- KLHL29 (kelch like family member 29)
- KLHL3 (kelch like family member 3)
- KLHL31 (kelch like family member 31)
- KLHL32 (kelch like family member 32)
- KLHL33 (kelch like family member 33)
- KLHL35 (kelch like family member 35)
- KLHL36 (kelch like family member 36)
- KLHL38 (kelch like family member 38)
- KLHL4 (kelch like family member 4)
- KLHL40 (kelch like family member 40)
- KLHL41 (kelch like family member 41)
- KLHL42 (kelch like family member 42)
- KLHL5 (kelch like family member 5)
- KLHL6 (kelch like family member 6)
- KLHL7 (kelch like family member 7)
- KLHL8 (kelch like family member 8)
- KLHL9 (kelch like family member 9)
- LZTR1 (leucine zipper like post translational regulator 1)
- MEGF8 (multiple EGF like domains 8)
- MKLN1 (muskelin 1)
- PDE4D (phosphodiesterase 4D)
- PFAS (phosphoribosylformylglycinamidine synthase)
- RABEPK (Rab9 effector protein with kelch motifs)
- SFN (stratifin)
- SRC (SRC proto-oncogene, non-receptor tyrosine kinase)
- SRPK2 (SRSF protein kinase 2)
- STAT1 (signal transducer and activator of transcription 1)
- STAT3 (signal transducer and activator of transcription 3)
- UBC (ubiquitin C)
- UBD (ubiquitin like modifier D)
- VCAM1 (vascular cell adhesion molecule 1)
- VCPIP1 (valosin containing protein interacting protein 1)
- WASF1 (WASP family member 1)
- YLPM1 (YLP motif containing 1)
- YWHAB (tyrosine 3-monooxygenase/tryptophan 5-monooxygenase activation protein beta)
- YWHAE (tyrosine 3-monooxygenase/tryptophan 5-monooxygenase activation protein epsilon)
- YWHAG (tyrosine 3-monooxygenase/tryptophan 5-monooxygenase activation protein gamma)
- YWHAH (tyrosine 3-monooxygenase/tryptophan 5-monooxygenase activation protein eta)
- YWHAQ (tyrosine 3-monooxygenase/tryptophan 5-monooxygenase activation protein theta)
- YWHAZ (tyrosine 3-monooxygenase/tryptophan 5-monooxygenase activation protein zeta)

Gene list: Vaccinia virus Ankara 18.9k Kelch-like protein
